Gene list: Decreased Anterior Commissure Size MP:0008226
Species: Mus musculus
Database: Enrichr library MGI Mammalian Phenotype Level 4 2024
Set type: genes associated with a phenotype
Resource: http://www.informatics.jax.org/

Genes (14):
App, Arhgap5, Cables1, Draxin, Eml1, Emx2, Itpr3, Itsn1, Kifbp, Nr2e1, Plxna4, Ppm1l, Shtn1, Svbp
